Organism: Homo sapiens
Source: GenCC gene-disease validity submissions

Genes (1):
- HBA1 (hemoglobin subunit alpha 1): definitive (autosomal recessive, ClinGen) PMID:879556 PMID:6644819

Disease: HBA1-related alpha thalassemia spectrum
Identifier: MONDO:0100561
